TG(20:2n6/18:4(6Z,9Z,12Z,15Z)/20:2n6)
Homo sapiens, Harmonizome dataset HMDB Metabolites of Enzymes

Link: http://www.hmdb.ca/metabolites/HMDB53576
Set type: metabolite
Association: protein-metabolite associations by manual literature curation
Measurement: association by literature curation

Genes (34):
- APOE (apolipoprotein E)
- SLC27A1 (solute carrier family 27 member 1)
- LIPF (lipase F, gastric type)
- APOB (apolipoprotein B)
- DGAT1 (diacylglycerol O-acyltransferase 1)
- MOGAT2 (monoacylglycerol O-acyltransferase 2)
- PNLIP (pancreatic lipase)
- PNPLA3 (patatin like domain 3, 1-acylglycerol-3-phosphate O-acyltransferase)
- LIPC (lipase C, hepatic type)
- MGLL (monoglyceride lipase)
- PNPLA4 (patatin like domain 4, phospholipase and triacylglycerol lipase)
- LIPG (lipase G, endothelial type)
- MTTP (microsomal triglyceride transfer protein)
- P4HB (prolyl 4-hydroxylase subunit beta)
- DGAT2 (diacylglycerol O-acyltransferase 2)
- APOA4 (apolipoprotein A4)
- CD36 (CD36 molecule (CD36 blood group))
- MOGAT1 (monoacylglycerol O-acyltransferase 1)
- PNLIPRP1 (pancreatic lipase related protein 1)
- APOA5 (apolipoprotein A5)
- LIPE (lipase E, hormone sensitive type)
- CES1 (carboxylesterase 1)
- PLB1 (phospholipase B1)
- CPT2 (carnitine palmitoyltransferase 2)
- CETP (cholesteryl ester transfer protein)
- CEL (carboxyl ester lipase)
- MOGAT3 (monoacylglycerol O-acyltransferase 3)
- CPT1B (carnitine palmitoyltransferase 1B)
- LPL (lipoprotein lipase)
- APOC3 (apolipoprotein C3)
- APOA1 (apolipoprotein A1)
- LIPA (lipase A, lysosomal acid type)
- PNLIPRP2 (pancreatic lipase related protein 2 (gene/pseudogene))
- CPT1A (carnitine palmitoyltransferase 1A)
